hemorrhagic disease
Drosophila melanogaster, Alliance of Genome Resources disease annotations

Spontaneous or near spontaneous bleeding caused by a defect in clotting mechanisms (BLOOD COAGULATION DISORDERS) or another abnormality causing a structural flaw in the blood vessels (HEMOSTATIC DISORDERS).

Identifier: DOID:2213
Synonyms: ABNORMAL BLEEDING; hemorrhagic diatheses; hemorrhagic diathesis; hemorrhagic disorder; hemorrhagic disorders
Parent terms: is a blood coagulation disease
Child terms with annotated genes: alpha-2-plasmin inhibitor deficiency (1); disseminated intravascular coagulation (19); vitamin K deficiency bleeding (1); factor VIII deficiency (4); factor XIII deficiency (2); factor V deficiency (1); blood platelet disease (105); congenital afibrinogenemia (4); purpura (25); vascular hemostatic disease (110); Wiskott-Aldrich syndrome (4)
Evidence codes: IEA electronic annotation

Associated genes (1):
- Spn28Dc (Serpin 28Dc): implicated via orthology, IEA based on SERPINE1 (Hsa)

Further genes annotated to more specific terms (221):
Acer, Act42A, Act57B, Act5C, Act79B, Act87E, Act88F, Actn, alphaTub67C, alphaTub84B, alphaTub84D, alphaTub85E, Ance, Ance-2, Ance-3, Ance-4, Ance-5, aop, Arpc1, ATP7, beta3GalTII, beta4GalT7, betaTub56D, betaTub60D, betaTub85D,
betaTub97EF, Bhmt, Blos1, Blos2, Blos3, Blos4, cact, Calr, car, Cat, CatB, Cbl, Ccm3, Ccn, Ccz1, Cdc42, CG10226, CG10621, CG10681, CG12069, CG13748, CG14562, CG14882, CG17271, CG17633,
CG18417, CG2915, CG3108, CG31832, CG32379, CG3294, CG34355, CG3556, CG4017, CG42264, CG43367, CG4408, CG6788, CG7497, CG7560, CG8539, CG8560, CG8562, CG8563, CG8642, CG8891, CG9095, CG9593, cher, Cht10,
Cht7, Cht9, CycD, Cyp18a1, Cyp303a1, Cyp304a1, Cyp305a1, Cyt-c-d, Cyt-c-p, Dis3, DNAlig4, Dysb, Eph, Ercc1, ergic53, Ets21C, Ets65A, Fkbp14, FoxP, g, Gale, GATAd, gb, GC, GckIII,
gek, Gpxl, GstT1, GstT2, GstT3, GstT4, gwl, Hasp, Hex-A, Hex-C, Hex-t2, Ho, hop, HPS1, HPS4, Idgf1, Idgf2, Idgf3, Idgf4, Idgf5, Idgf6, if, ItgaPS4, Jheh1, Jheh2,
Jheh3, knk, Ku80, ldbr, Lerp, Lnk, Mdr49, Mdr50, Mdr65, Med, mei-P26, MRP, Muted, mv, Myb, Myc, Myd88, mys, N, nec, nonA, nonA-l, Nos, Nup358, Orai,
oxt, p, p53, Pc, Pka-C1, Pka-C2, Pldn, Plod, Pten, Ptp10D, Ptp4E, Pvr, Rab27, Rab32, RabGGTa, Ranbp21, Rap1, Ras85D, rb, robo1, robo2, robo3, Rrp4, ry, salm,
salr, sax, scb, sens-2, Snapin, Snmp1, Snmp2, Sod2, SPARC, spn-B, Spn27A, Spn28B, Spn28Da, Spn28Db, Spn28F, Spn31A, Spn38F, Spn42Dd, Spn43Aa, Spn47C, Spn53F, Spn55B, Spn88Ea, Spn88Eb, spo,
spok, Src42A, srp, Stim, stl, Stt3B, su(r), SWIP, Tg, tj, Tm1, Tm2, Ts, tsu, Unc-76, Vrp1, WASp, Xpd, zip, Zip99C, Zir
